Measles virus infection
Homo sapiens, Harmonizome dataset WikiPathways Pathways 2024

Link: https://www.wikipathways.org/pathways/WP4630.html
Set type: pathway
Association: protein-pathway associations from curated pathways
Measurement: association by literature curation

Genes (136):
ADAR, APAF1, BAD, BAK1, BAX, BBC3, BCL2, BCL2L1, BID, CASP3, CASP8, CASP9, CBLB, CCND1, CCND2, CCND3, CCNE1, CCNE2, CD209, CD28, CD3D, CD3E, CD3G, CD46, CDK2,
CDK4, CDK6, CDKN1B, CHUK, CLEC4M, CSNK2A1, CSNK2A2, CSNK2A3, CSNK2B, CYCS, EIF2AK1, EIF2AK2, EIF2AK3, EIF2AK4, EIF2S1, EIF3H, FADD, FAS, FASLG, FCGR2B, FOS, HSPA1A, HSPA1B, HSPA1L, HSPA2,
HSPA6, HSPA8, IFIH1, IFNA1, IFNA10, IFNA13, IFNA14, IFNA16, IFNA17, IFNA2, IFNA21, IFNA4, IFNA5, IFNA6, IFNA7, IFNA8, IFNAR1, IFNAR2, IFNB1, IKBKB, IKBKE, IKBKG, IL12A, IL12B, IL1A,
IL1B, IL2, IL2RA, IL2RB, IL2RG, IL6, IRAK1, IRAK4, IRF3, IRF7, IRF9, JAK1, JAK3, JUN, MAP3K7, MAPK10, MAPK8, MAPK9, MAVS, MSN, MX1, MYD88, NECTIN4, NFKB1, NFKB2,
NFKBIA, NFKBIB, OAS1, OAS2, OAS3, PIK3CA, PIK3CB, PIK3CD, PIK3R1, PIK3R2, PIK3R3, RAB9A, RAB9B, RACK1, RCHY1, RELA, RIGI, SLAMF1, STAT1, STAT2, STAT3, STAT5A, STAT5B, TAB2, TBK1,
TLR2, TLR4, TLR7, TLR9, TNFAIP3, TP53, TP73, TRADD, TRAF3, TRAF6, TYK2
